GO term: internal protein amino acid acetylation
Species: Mus musculus
Database: Gene Ontology annotations
Description: The addition of an acetyl group to a non-terminal amino acid in a protein.
Identifier: GO:0006475
Parent terms: is a protein acetylation
Child terms with annotated genes: internal peptidyl-lysine acetylation (17)
Aspect: biological process
Evidence codes: ISO sequence orthology; ISS sequence or structural similarity

Genes annotated directly (1):
- Ep300 (E1A binding protein p300): involved in, ISS; ISO

Further genes annotated to more specific terms (16):
- Nat8f1 (N-acetyltransferase 8 (GCN5-related) family member 1)
- Kat7 (K(lysine) acetyltransferase 7)
- Bag6 (BCL2-associated athanogene 6)
- Shh (sonic hedgehog signaling molecule)
- Nat8 (N-acetyltransferase 8 (GCN5-related))
- Nat8f5 (N-acetyltransferase 8 (GCN5-related) family member 5)
- Kat2b (K(lysine) acetyltransferase 2B)
- Por (cytochrome p450 oxidoreductase)
- Nat8f4 (N-acetyltransferase 8 (GCN5-related) family member 4)
- Atat1 (alpha tubulin acetyltransferase 1)
- Kat2a (K(lysine) acetyltransferase 2A)
- Slc39a13 (solute carrier family 39 (metal ion transporter), member 13)
- Kif3a (kinesin family member 3A)
- Nat8f2 (N-acetyltransferase 8 (GCN5-related) family member 2)
- Smo (smoothened, frizzled class receptor)
- Smc5 (structural maintenance of chromosomes 5)
